Structure: lateral hypothalamic nucleus
Species: Danio rerio
Database: Alliance of Genome Resources curated wild-type expression
Description: Diencephalic nucleus which is the lateral part of the ventral hypothalamic zone. From Neuroanatomy of the Zebrafish Brain.
Identifier: ZFA:0000227
Synonyms: lateral hypothalamic nuclei; lateral tuberal nucleus
Parent terms: is a diencephalic nucleus; part of ventral hypothalamic zone
Aspect: zebrafish anatomy

Genes expressed here (57):
- adipor1a (adiponectin receptor 1a): (Adult, RNA in situ) PMID:30843204
- adipor1b (adiponectin receptor 1b): (Adult, RNA in situ) PMID:30843204
- adipor2 (adiponectin receptor 2): (Adult, RNA in situ) PMID:30843204
- agrp (agouti related neuropeptide): (Larval:Protruding-mouth, RNA in situ) PMID:32581684
- ar (androgen receptor): (Adult, RNA in situ) PMID:18816841
- bsx (brain specific homeobox): (Larval:Day 4, RNA in situ) PMID:32581684; (Larval:Protruding-mouth, RNA in situ) PMID:32581684
- cdh6 (cadherin 6): (Adult, RNA in situ) PMID:25612302
- crha (corticotropin releasing hormone a): (Adult, RNA in situ) PMID:26528116
- crhb (corticotropin releasing hormone b): (Adult, RNA in situ) PMID:26528116
- cyp11a1.1 (cytochrome P450 family 11 subfamily A member 1, tandem duplicate 1): (Adult, RNA in situ) PMID:29486070
- cyp11a1.2 (cytochrome P450 family 11 subfamily A member 1, tandem duplicate 2): (Adult, RNA in situ) PMID:29486070
- cyp11c1 (cytochrome P450, family 11, subfamily C, polypeptide 1): (Adult, RNA in situ) PMID:29486070
- cyp17a1 (cytochrome P450 family 17 subfamily A member 1): (Adult, RNA in situ) PMID:29486070
- cyp17a2 (cytochrome P450, family 17, subfamily A, polypeptide 2): (Adult, RNA in situ) PMID:29486070
- cyp21a2 (cytochrome P450 family 21 subfamily A member 2): (Adult, RNA in situ) PMID:29486070
- dre-mir-139 (microRNA 139): (Adult, RNA in situ) PMID:17711588
- dre-mir-153a (microRNA 153a): (Adult, RNA in situ) PMID:17711588
- dre-mir-221 (microRNA 221): (Adult, RNA in situ) PMID:17711588
- dre-mir-222 (microRNA 222): (Adult, RNA in situ) PMID:17711588
- entpd3 (ectonucleoside triphosphate diphosphohydrolase 3): (Pharyngula:Prim-15, RNA in situ) PMID:17868657
- esr1 (estrogen receptor 1): (Adult, RNA in situ) PMID:12021076
- esr2a (estrogen receptor 2a): (Adult, RNA in situ) PMID:12021076
- fdx1 (ferredoxin 1): (Adult, RNA in situ) PMID:29486070
- fdx1b (ferredoxin 1b): (Adult, RNA in situ) PMID:29486070
- gad1b (glutamate decarboxylase 1b): (Adult, RNA in situ) PMID:19673006
- gfod1 (Gfo/Idh/MocA-like oxidoreductase domain containing 1): (Adult, RNA in situ) PMID:32197942
- gfod2 (Gfo/Idh/MocA-like oxidoreductase domain containing 2): (Adult, RNA in situ) PMID:32197942
- grm1a (glutamate metabotropic receptor 1a): (Adult, RNA in situ) PMID:23047810
- grm5a (glutamate metabotropic receptor 5a): (Adult, RNA in situ) PMID:23047810
- grm5b (glutamate metabotropic receptor 5b): (Adult, RNA in situ) PMID:23047810
- grm8a (glutamate metabotropic receptor 8a): (Adult, RNA in situ) PMID:35769333
- grm8b (glutamate metabotropic receptor 8b): (Adult, RNA in situ) PMID:35769333
- hcrt (hypocretin neuropeptide precursor): (Pharyngula:Prim-15, RNA in situ) PMID:17868657
- hes4 (hes family bHLH transcription factor 4): (Adult, RNA in situ) PMID:21452233
- hsd3b1 (hydroxy-delta-5-steroid dehydrogenase, 3 beta- and steroid delta-isomerase 1): (Adult, RNA in situ) PMID:29486070
- hsd3b2 (hydroxy-delta-5-steroid dehydrogenase, 3 beta- and steroid delta-isomerase 2): (Adult, RNA in situ) PMID:29486070
- id2a (inhibitor of DNA binding 2a): (Adult, RNA in situ) PMID:26107416
- id3 (inhibitor of DNA binding 3): (Adult, RNA in situ) PMID:26107416
- id4 (inhibitor of DNA binding 4): (Adult, RNA in situ) PMID:26107416
- kiss2 (kisspeptin 2): (Adult, RNA in situ) PMID:33763023
- lepr (leptin receptor): (Adult, RNA in situ) PMID:19941865
- nms (neuromedin S): (Adult, RNA in situ) PMID:26415865
- nos1 (nitric oxide synthase 1 (neuronal)): (Adult, RNA in situ) PMID:28951000
- npy (neuropeptide Y): (Adult, RNA in situ) PMID:29329911
- ntsr1 (neurotensin receptor 1 (high affinity)): (Adult, RNA in situ) PMID:31030196
- p2rx8 (purinergic receptor P2X, ligand-gated ion channel, 8): (Pharyngula:Prim-15, RNA in situ) PMID:17868657
- pcdh17 (protocadherin 17): (Adult, RNA in situ) PMID:25612302
- pcdh19 (protocadherin 19): (Adult, RNA in situ) PMID:25612302
- pgr (progesterone receptor): (Adult, immunohistochemistry) PMID:22140581
- pmch (pro-melanin-concentrating hormone): (Adult, immunohistochemistry) PMID:19827161; (Hatching:Long-pec, RNA in situ) PMID:19827161; 1 more
- pmchl (pro-melanin-concentrating hormone, like): (Hatching:Long-pec, RNA in situ) PMID:19827161; (Adult, RNA in situ) PMID:31030196
- pomca (proopiomelanocortin a): (Larval:Protruding-mouth, RNA in situ) PMID:25489906; (Larval:Protruding-mouth, RNA in situ) PMID:19728983; 1 more
- prok2 (prokineticin 2): (Adult, RNA in situ) PMID:20102264
- tac1 (tachykinin precursor 1): (Adult, RNA in situ) PMID:33763023
- tac3a (tachykinin precursor 3a): (Adult, RNA in situ) PMID:22430310
- th2 (tyrosine hydroxylase 2): (Adult, RNA in situ) PMID:20123022
- zbtb18 (zinc finger and BTB domain containing 18): (Adult, RNA in situ) PMID:26107416
